Relations of Homo sapiens LETM2 in curated interaction databases, through Pathway Commons

LETM2 interacts with APP (BioGRID) [PMID 21832049]; DYNLT2B (BioGRID) [PMID 33961781]; GABARAPL1 (IntAct) [PMID 20562859]; GAPDHS (BioGRID) [PMID 33961781]; PNMA2 (BioGRID) [PMID 33961781]; VCL (BIND) [PMID 15163412].